Ranoidea raniformis: curated Gene Ontology annotations
Source: UniProt-GOA
Evidence codes: EXP inferred from experiment

extracellular region (cellular component, GO:0005576)
- P69018 (Aurein-2.5): located in, EXP PMID:10951191
- P82386 (Aurein-1.1): located in, EXP PMID:10951191
